Organism: Homo sapiens
Source: Harmonizome dataset GO Biological Process Annotations 2015
Set type: biological process

Genes (9):
SLC6A17, SLC38A7, SLC36A1, SLC7A10, SLC38A3, SLC1A4, SLC36A4, SLC36A3, SLC36A2

Gene list: alanine transport
The directed movement of alanine, 2-aminopropanoic acid, into, out of or within a cell, or between cells, by means of some agent such as a transporter or pore. (Gene Ontology, GO_0032328)
Link: http://amigo.geneontology.org/amigo/term/GO:0032328
